microRNA set: UGUGUGU
Species: Mus musculus
Database: miEAA, miRBase Seed family mature

microRNAs (1):
mmu-miR-466l-5p
